Birdshot chorioretinopathy
Homo sapiens, Enrichr library Rare Diseases GeneRIF ARCHS4 Predictions

Set type: genes associated with a disease
Resource: https://www.ncbi.nlm.nih.gov/gene/about-generif

Genes (200):
ABCA7, ABTB1, ACAP1, ADAM8, ADCY7, ADGRE5, AKNA, ALOX5, AOAH, APBB1IP, APOBR, ARAP1, ARHGAP25, ARHGAP27, ARHGAP30, ARHGAP4, ARHGAP45, ARHGAP9, ARHGEF1, ARRB2, ATG16L2, BIN2, BTN3A1, BTN3A3, C11orf21,
CARD11, CCDC88B, CD247, CD37, CD3E, CD53, CD7, CDC42SE1, CEACAM3, CFP, CORO1A, COTL1, CSF2RB, CSF3R, CSK, CTDSP1, CTSS, CXCR1, CXCR2, CYBC1, CYTH1, CYTH4, DEF6, DENND1C, DOCK2,
DOCK8, DOK2, DOK3, DPEP2, EFHD2, ELF4, ETS1, EVI2B, FCGR3A, FGD3, FGR, FMNL1, FPR1, FRAT1, GBP2, GIMAP1-GIMAP5, GMIP, GNAI2, GPSM3, GRK2, GRK6, GZMM, HCK, HCLS1, HLA-A,
HLA-B, HLA-C, HLA-E, ICAM3, IFITM2, IKZF1, IL10RA, IL16, IL17RA, IL18RAP, IL2RB, IRF1, IRF9, ITGAL, ITGAX, JAK3, JAML, KIR3DL1, KLF13, LAPTM5, LCP1, LCP2, LFNG, LGALS9, LILRA1,
LILRA2, LILRB3, LIMD2, LITAF, LRCH4, LRRC25, LSP1, LYN, MAP3K3, MMP25, MOB3A, MYD88, MYO1F, MYO1G, NADK, NBEAL2, NCF1, NCF1B, NCF1C, NCF2, NCF4, NCKAP1L, NFAM1, NLRC5, P2RY13,
PARVG, PIK3CD, PIK3R5, PLCB2, PPM1M, PPP1R18, PRF1, PRKCD, PRKCH, PSD4, PSTPIP1, PTAFR, PTK2B, PTPN6, PTPRC, R3HDM4, RAC2, RASAL3, RASGRP2, RASGRP4, RASSF5, RGS14, RHOG, RIN3, RIPOR2,
RNF166, RPS6KA1, RUNX3, S1PR4, S1PR5, SASH3, SECTM1, SELL, SELPLG, SH2D3C, SH3BP1, SHKBP1, SIPA1, SIRPB1, SIRPB2, SLC12A9, SMAP2, SPI1, STAT5B, STAT6, STK10, STK38, STXBP2, SUN2, TAGAP,
TAP1, TBC1D10C, TCIRG1, TGFB1, THEMIS2, TMC6, TMC8, TMEM71, TNFRSF10C, TNFRSF14, TNFRSF1B, TRAF3IP3, TRANK1, TRAPPC14, TXNIP, TYK2, UNC13D, VASP, VSIR, WAS, WIPF1, XPO6, YPEL3, ZAP70, ZDHHC18
